# Zollinger-Ellison syndrome

Organism: Danio rerio
Source: Alliance of Genome Resources disease annotations
Evidence codes: IEA electronic annotation

A syndrome that is characterized by the development of a one or more tumors (gastrinoma) in the pancreas, duodenum, or both that secrete excessive levels of gastrin, a hormone that stimulates production of acid by the stomach.

Associated genes (3):
- egf (epidermal growth factor): implicated via orthology, IEA based on EGF (Hsa)
- igf1ra (insulin like growth factor 1a receptor): marker via orthology, IEA based on IGF1R (Hsa)
- igf1rb (insulin like growth factor 1b receptor): marker via orthology, IEA based on IGF1R (Hsa)

Identifier: DOID:0050782
Parent terms: is a peptic ulcer disease; is a stomach disease; is a Paraneoplastic Endocrine Syndromes; is a Gastrointestinal Neoplasms
